HS737T
Homo sapiens, Harmonizome dataset CCLE Cell Line Gene CNV Profiles

disease: giant cell sarcoma (Cell Line Ontology, CLO_0004083)

Set type: cell line
Association: gene-cell line associations by copy number variation of gene across cell lines
Measurement: copy number variation by microarray

High copy number (9):
GABRG3, LYNX1, LY6D, FRMD1, HGC6.3, AFDN, KIF25, SPANXA2-OT1, NOTCH2NLA

Low copy number (24):
- MYO1F (myosin IF)
- TTTY15 (testis expressed transcript, Y-linked 15)
- MOV10L1 (Mov10 like RNA helicase 1)
- CFHR5 (complement factor H related 5)
- PAX2 (paired box 2)
- TMED10P1 (transmembrane p24 trafficking protein 10 pseudogene 1)
- ZNF252P (zinc finger protein 252, pseudogene)
- ZNF252P-AS1 (ZNF252P antisense RNA 1)
- TAF4 (TATA-box binding protein associated factor 4)
- KIR3DL3 (killer cell immunoglobulin like receptor, three Ig domains and long cytoplasmic tail 3)
- LYPD6B (LY6/PLAUR domain containing 6B)
- ANKRD36B (ankyrin repeat domain 36B)
- LILRB3 (leukocyte immunoglobulin like receptor B3)
- LILRA6 (leukocyte immunoglobulin like receptor A6)
- PIEZO2 (piezo type mechanosensitive ion channel component 2)
- COL9A1 (collagen type IX alpha 1 chain)
- HLA-DQA1 (major histocompatibility complex, class II, DQ alpha 1)
- ZNF438 (zinc finger protein 438)
- PCSK6 (proprotein convertase subtilisin/kexin type 6)
- BCL11B (BCL11 transcription factor B)
- TACR1 (tachykinin receptor 1)
- RIN3 (Ras and Rab interactor 3)
- LINC00366 (long independently transcribed non-coding RNA 366)
- SNTG1 (syntrophin gamma 1)
